autosomal dominant nonsyndromic deafness 10
Homo sapiens, Alliance of Genome Resources disease annotations

An autosomal dominant nonsyndromic deafness that is characterized by postlingual onset in the third or forth decade of life with a flat or gently downsloping audioprofiles and has material basis in mutation in the EYA4 gene on chromosome 6q23.

Identifier: DOID:0110542
Synonyms: autosomal dominant deafness 10; AUTOSOMAL DOMINANT NONSYNDROMIC HEARING LOSS 10; DFNA10
Parent terms: is a autosomal dominant nonsyndromic deafness
Evidence codes: IAGP association of genotype and phenotype

Associated genes (1):
- EYA4 (EYA transcriptional coactivator and phosphatase 4): implicated, IAGP
